Organism: Mus musculus
Source: miEAA, miRPathDB GO Cellular component mature

microRNAs (5):
- mmu-miR-126a-5p
- mmu-miR-27a-5p
- mmu-miR-434-3p
- mmu-miR-5119
- mmu-miR-675-3p

microRNA set: leading edge membrane
